Organism: Homo sapiens
Source: Enrichr library DisGeNET
Set type: genes associated with a disease
Resource: https://www.disgenet.org

Genes (215):
MARCHF1, ABCA1, ABCA3, ADRB2, AHSA1, AIMP2, ALB, ANXA5, ARHGEF2, ARHGEF7, ARMH1, ASCC1, ATP6AP1, AURKA, B3GAT1, BCL2, BCL2L11, CALCA, CASP1, CASP3, CASP8, CAT, CCL1, CCL2, CCL22,
CCL5, CCR5, CD14, CD160, CD40, CDK2, CFTR, CLC, CLCA1, CLU, COPD, CPVL, CRHR1, CRHR2, CRK, CRP, CX3CR1, CXCL10, CXCL2, CXCL8, DCP1B, DHX58, DNAI2, EBNA1BP2, EGFR,
EIF2AK2, EPHA3, EPHB2, ERVK-11, ERVK-19, ERVK-20, ERVK-9, ERVW-1, FAS, FASN, FCGR3B, FEV, FOXJ1, GABPA, GAS6, GC, GOLPH3, GPI, GRAP2, HIF1A, HLA-A, HLA-C, HLA-DPB1, HMOX1, HPD,
HSH2D, ICAM1, IFI27, IFIH1, IFNA1, IFNA13, IFNB1, IFNG, IFNL1, IFNL2, IGF1, IGF2, IGFALS, IL10, IL11, IL13, IL15, IL18, IL19, IL1A, IL1B, IL2, IL20, IL3, IL4,
IL4R, IL5, IL6, IL9, IRF1, IRF3, ISG15, ISYNA1, ITGAE, IVNS1ABP, KLF6, KRT17, LANCL1, LEP, LINC02210-CRHR1, LTA, LZTR1, MAPK1, MAPK14, MAPK8, MAVS, MICA, MICB, MIP, MTOR,
MUC5AC, MYD88, NANS, NCAM1, NFE2L2, NFKB1, NFKBIA, NGF, NGFR, NLRC5, NLRP3, NOD2, NOS1, NOS2, NR3C1, NUCLEOLIN, OASL, OCA2, OLFM4, P4HB, PADI1, PDIA2, PEDS1, PEDS1-UBE2V1, PKLR,
PLAAT4, POLDIP2, PPARG, PPIP5K1, PRF1, PSMB8, PSMB9, PSMD7, PTPN11, RAB11A, RABEPK, RELA, REM1, RIGI, RNASE3, RNF19A, ROBO3, RPSA, RREB1, SAA2, SARM1, SELE, SEMA6A, SERPINA1, SFTPA1,
SFTPA2, SFTPC, SFTPD, SOAT1, SOD1, STAT1, STAT2, SYT1, TAC1, TAP1, TGFB1, TICAM1, TLR1, TLR3, TLR4, TLR9, TNF, TNFSF13, TNFSF4, TP53, TP63, TRC-GCA24-1, TRIM69, TSLP, TSPAN31,
TXN, UBE2V1, VCAM1, VDR, VEGFA, VHLL, VIP, WDHD1, WDR26, WNK1, ZNF253, ZNF436, ZNF569, ZNF629, ZNF763

Gene list: Respiratory syncytial virus (RSV) infection in conditions classified elsewhere and of unspecified site
